Gene set: MP_ABNORMAL_GOLGI_APPARATUS_MORPHOLOGY
Species: Mus musculus
Database: MSigDB 2026.2.Mm, Mammalian Phenotype Ontology
Description: any structural anomaly of the compound membranous cytoplasmic organelle of eukaryotic cells, consisting of flattened, ribosome-free vesicles arranged in a more or less regular stack; Golgi apparatus processes proteins produced on the ribosomes of the rough endoplasmic reticulum; such processing includes modification of the core oligosaccharides of glycoproteins, and the sorting and packaging of proteins for transport to a variety of cellular locations
Exact source: MP:0011743

Members (20):
Tbc1d20, Tmed10, Ap5z1, Pfn4, Col1a1, Orai1, Gorasp2, Atp2c1, Yif1b, Npc1, Vps13b, Uso1, Ct55, Rfx2, Golga2, Fads2, Pfn3, Gorasp1, Fyco1, Coro7
